Gene set: PMC5884424-NIHMS74384-supplement-Supplementary Table 7.Xlsx-Deg LMPP Vs MLP up-Unnamed 0
Species: Homo sapiens
Database: Enrichr library Rummagene signatures
Study: PMC5884424
Set type: gene sets mined from supplementary tables of open-access papers
Resource: https://rummagene.com/

Labelled up (54):
- PPA1 (inorganic pyrophosphatase 1)
- AREG (amphiregulin)
- MLLT3 (MLLT3 super elongation complex subunit)
- YES1 (YES proto-oncogene 1, Src family tyrosine kinase)
- FOSL1 (FOS like 1, AP-1 transcription factor subunit)
- UBA6 (ubiquitin like modifier activating enzyme 6)
- BLZF1 (basic leucine zipper nuclear factor 1)
- SLC39A8 (solute carrier family 39 member 8)
- ZNF426 (zinc finger protein 426)
- PON2 (paraoxonase 2)
- CRYGD (crystallin gamma D)
- ITM2A (integral membrane protein 2A)
- FANCG (FA complementation group G)
- SMS (spermine synthase)
- VMP1 (vacuole membrane protein 1)
- PLOD1 (procollagen-lysine,2-oxoglutarate 5-dioxygenase 1)
- ALDH6A1 (aldehyde dehydrogenase 6 family member A1)
- SELL (selectin L)
- SLCO3A1 (solute carrier organic anion transporter family member 3A1)
- SMU1 (SMU1 DNA replication regulator and spliceosomal factor)
- SLC25A27 (solute carrier family 25 member 27)
- ALG8 (ALG8 alpha-1,3-glucosyltransferase)
- RIT1 (Ras like without CAAX 1)
- PLOD2 (procollagen-lysine,2-oxoglutarate 5-dioxygenase 2)
- BCAT1 (branched chain amino acid transaminase 1)
- CAT (catalase)
- CCNDBP1 (cyclin D1 binding protein 1)
- MOSPD3 (motile sperm domain containing 3)
- NT5DC2 (5'-nucleotidase domain containing 2)
- STAT5A (signal transducer and activator of transcription 5A)
- FAM171B (family with sequence similarity 171 member B)
- DTL (denticleless E3 ubiquitin protein ligase adapter)
- CENPK (centromere protein K)
- FGD5 (FYVE, RhoGEF and PH domain containing 5)
- PFKL (phosphofructokinase, liver type)
- ZKSCAN8 (zinc finger with KRAB and SCAN domains 8)
- NOG (noggin)
- PTK2 (protein tyrosine kinase 2)
- TOR1AIP1 (torsin 1A interacting protein 1)
- PKM (pyruvate kinase M1/2)
- BCL6B (BCL6B transcription repressor)
- NEK3 (NIMA related kinase 3)
- MIDEAS (mitotic deacetylase associated SANT domain protein)
- PDZD2 (PDZ domain containing 2)
- BZW2 (basic leucine zipper and W2 domains 2)
- HEBP1 (heme binding protein 1)
- PLA2G12A (phospholipase A2 group XIIA)
- RHOBTB1 (Rho related BTB domain containing 1)
- MIMS2 (mitochondrial inner membrane structural 2)
- GTF2H5 (general transcription factor IIH subunit 5)
- SLC35F2 (solute carrier family 35 member F2)
- ETAA1 (ETAA1 activator of ATR kinase)
- PDE1A (phosphodiesterase 1A)
- NUP155 (nucleoporin 155)
